Compounds and their targets, Probes & Drugs
Organism: Homo sapiens

NSC73482: KDM4E (biochemical pActivity 4.55); AMPC (biochemical pActivity 4.0); GPR3 (cellular pActivity 4.17)
AMITROLE: KDM4E (biochemical pActivity 4.55); CYP3A4 (biochemical pActivity 4.8)
Vicenin 2: KDM4E (biochemical pActivity 4.55); GAA (biochemical pActivity 4.45)
PD232179: KDM4E (biochemical pActivity 4.55); GFER (biochemical pActivity 7.66); FBA (biochemical pActivity 4.7)
WAY-358928: KDM4E (biochemical pActivity 4.55); HPGD (biochemical pActivity 4.5); ALDH1A1 (biochemical pActivity 4.5)
PD232514: KDM4E (biochemical pActivity 4.55); HPGD (biochemical pActivity 4.55); ALDH1A1 (biochemical pActivity 4.4)
WAY-646041: KDM4E (biochemical pActivity 4.55); KMT2A (biochemical pActivity 4.65); MEN1 (biochemical pActivity 4.65)
WAY-353594: KDM4E (biochemical pActivity 4.55); MAPT (biochemical pActivity 4.9)
PD061686: KDM4E (biochemical pActivity 4.55); RAB9A (biochemical pActivity 5.6)
PD233639: KDM4E (biochemical pActivity 4.55); RECQL (biochemical pActivity 5.9)
Gabaculine: KDM4E (biochemical pActivity 4.55); RECQL (biochemical pActivity 6.85); HPGD (biochemical pActivity 4.55)
MARBOFLOXACIN: KDM4E (biochemical pActivity 4.55); SKA (biochemical pActivity 5.48)
GAGE: KDM4E (biochemical pActivity 4.55); TGR (biochemical pActivity 4.25)
PD120773: KDM4E (biochemical pActivity 4.55); UBE2N (biochemical pActivity 4.92); ALDH1A1 (biochemical pActivity 4.85)
NSC 44347: KDM4E (biochemical pActivity 4.57)
MEPHENESIN: KDM4E (biochemical pActivity 4.6)
PD002131: KDM4E (biochemical pActivity 4.6)
SENECIPHYLLINE: KDM4E (biochemical pActivity 4.6)
WAY-646260: KDM4E (biochemical pActivity 4.6)
Methoxyindoleacetic acid: KDM4E (biochemical pActivity 4.6)
PD233950: KDM4E (biochemical pActivity 4.6)
PD228091: KDM4E (biochemical pActivity 4.6); ALDH1A1 (biochemical pActivity 4.4)
PD226124: KDM4E (biochemical pActivity 4.6); ALDH1A1 (biochemical pActivity 4.4); HTT (biochemical pActivity 5.5)
PD229059: KDM4E (biochemical pActivity 4.6); ALDH1A1 (biochemical pActivity 4.45)
GS4012: KDM4E (biochemical pActivity 4.6); FBA (biochemical pActivity 4.8); ALDH1A1 (biochemical pActivity 4.4)
PD229361: KDM4E (biochemical pActivity 4.6); GAA (biochemical pActivity 6.15)
WAY-301444: KDM4E (biochemical pActivity 4.6); HSD17B10 (biochemical pActivity 4.7); RORC (biochemical pActivity 5.0)
PD231553: KDM4E (biochemical pActivity 4.6); MAPT (biochemical pActivity 4.95); ALDH1A1 (biochemical pActivity 4.6)
SULFACHLORPYRIDAZINE: KDM4E (biochemical pActivity 4.6); NPSR1 (biochemical pActivity 4.8); LMNA (biochemical pActivity 7.85)
PD227836: KDM4E (biochemical pActivity 4.6); POLB (biochemical pActivity 4.05)
MMV665843: KDM4E (biochemical pActivity 4.6); RORC (biochemical pActivity 4.47); ALDH1A1 (biochemical pActivity 4.4)
WAY-278570: KDM4E (biochemical pActivity 4.6); TSHR (biochemical pActivity 4.4)
MALTOL: KDM4E (biochemical pActivity 4.62); LMNA (biochemical pActivity 5.1); FFP (biochemical pActivity 4.95)
PD243614: KDM4E (biochemical pActivity 4.65); ALDH1A1 (biochemical pActivity 4.4); HPGD (biochemical pActivity 4.5)
CL-292483: KDM4E (biochemical pActivity 4.65); ALDH1A1 (biochemical pActivity 4.55); FBA (biochemical pActivity 4.8)
WAY-333760: KDM4E (biochemical pActivity 4.65); AMPC (biochemical pActivity 4.9)
BEMEGRIDE: KDM4E (biochemical pActivity 4.65); LMNA (biochemical pActivity 4.95)
CCI-006: KDM4E (biochemical pActivity 4.65); RECQL (biochemical pActivity 5.5)
PD229033: KDM4E (biochemical pActivity 4.65); UBE2N (biochemical pActivity 4.98); MAPT (biochemical pActivity 7.6)
CLODRONATE DISODIUM: KDM4E (biochemical pActivity 4.7); KMT2A (biochemical pActivity 4.45); NFO (biochemical pActivity 4.9)
